oxaloacetate metabolic process
Danio rerio, Gene Ontology annotations

The chemical reactions and pathways involving oxaloacetate, the anion of oxobutanedioic acid, an important intermediate in metabolism, especially as a component of the TCA cycle.

Identifier: GO:0006107
Synonyms: oxaloacetate metabolism
Parent terms: is a dicarboxylic acid metabolic process
Aspect: biological process
Evidence codes: IBA biological aspect of ancestor; IEA electronic annotation

Genes annotated directly (4):
- mdh1b (malate dehydrogenase 1B, NAD (soluble)): involved in, IBA
- nit2 (nitrilase family, member 2): involved in, IBA
- fahd2a (fumarylacetoacetate hydrolase domain containing 2A): involved in, IEA
- mdh1aa (malate dehydrogenase 1Aa, NAD (soluble)): involved in, IBA
